Organism: Drosophila melanogaster
Source: FlyBase phenotype annotations (phenotypic class, or the anatomical structure affected)

Genes whose perturbation gives this phenotype (52):
- Abd-B (Abdominal B): Abd-B<iab7-SGA>
- ato (atonal): ato<1> PMID:8196767
- bw (brown): bw<99>
- ca (claret): ca<3> PMID:1909678
- Chi (Chip): Chi<45F> (somatic clone) PMID:20040493
- ci (cubitus interruptus): ci<Ce-2>; ci<94> (somatic clone) PMID:19268449
- cn (cinnabar): cn<78a>; cn<83c58>; cn<83f16>; 124 more
- cora (coracle): cora<15> PMID:9843584; cora<4> PMID:9843584
- CtBP (C-terminal Binding Protein): CtBP<87De-10> (somatic clone - Minute background) PMID:20730908
- Dfd (Deformed): Dfd<1> PMID:1979526
- dsh (dishevelled): dsh<3> (ectopic) PMID:9056781
- dve (defective proventriculus): dve<01738> (absent) PMID:38588419
- dx (deltex): dx<P> PMID:8150285; dx<ENU> PMID:8150285; dx<1> PMID:8150285; 2 more
- Egfr (Epidermal growth factor receptor): Egfr<eCH2> PMID:8913755; Egfr<eG1> PMID:8913755; Egfr<eAW2> PMID:8913755; 6 more
- eya (eyes absent): eya<2> PMID:8110466; eya<4> PMID:10628984; eya<4>; 2 more
- Fas2 (Fasciclin 2): Fas2<EB112> PMID:7479828; Fas2<EB112> (somatic clone) PMID:7479828
- foi (fear-of-intimacy): foi<B1-089> PMID:15464587
- fu (fused): fu<15>
- gl (glass): gl<60j> PMID:25866391; gl<60j> PMID:12417651; gl<none> PMID:2500507
- gro (groucho): gro<C105> PMID:9383058; gro<1> PMID:9383058
- Hdc (Histidine decarboxylase): Hdc<JK910> PMID:25866391
- hh (hedgehog): hh<ts2> (heat sensitive) PMID:10331974
- hid (head involution defective): hid<GMR.PG> PMID:25866391
- kar (karmoisin): kar<2> PMID:17248959
- LanA (Laminin A): LanA<160> PMID:8223265; LanA<25> PMID:8223265; LanA<81L> PMID:8223265; 1 more
- M(3)80 (Minute (3) 80): M(3)80<1> (heat sensitive) PMID:6795082
- mor (moira): mor<unspecified> (somatic clone) PMID:9256357
- N (Notch): N<su42c> PMID:8162848
- noc (no ocelli): noc<2>; noc<4> PMID:9175495; noc<TE35B> PMID:9175495; 1 more
- norpA (no receptor potential A): norpA<EE5> PMID:2500507
- oc (ocelliless): oc<UAS.cBa> PMID:20580700; oc<unspecified>; oc<db>; 9 more
- Oce (Ocellarless): Oce<1>
- oml (ommatidialess): oml<1>
- Osi19 (Osiris 19): Osi19<DSRed-KO> PMID:31006566
- pat (patchytergum): pat<1>
- Pec (Pupilla eccentrica): Pec<1> (heat sensitive)
- ptc (patched): ptc<16> (somatic clone) PMID:14704176; ptc<S2> (ectopic, somatic clone) PMID:14704176; ptc<16> (ectopic, somatic clone) PMID:14704176; 1 more
- rdgA (retinal degeneration A): rdgA<1> PMID:2500507
- rdo (reduced ocelli): rdo<unspecified> PMID:2500507; rdo<2>; rdo<8-156> PMID:18820435; 1 more
- sbb (scribbler): sbb<Eal17> PMID:16624911
- Scn (Scutenick): Scn<1>
- smo (smoothened): smo<3> (somatic clone) PMID:14704176; smo<D16> (somatic clone) PMID:14704176
- sno (strawberry notch): sno<6>
- so (sine oculis): so<Drv10> PMID:8224812; so<1> PMID:8224812; so<1> PMID:12417651; 14 more
- Taf1 (TBP-associated factor 1): Taf1<EP421> PMID:10655500; Taf1<XS-2232> PMID:10655500
- tfd: tfd<1>
- toy (twin of eyeless): toy<G7.39> PMID:19484263; toy<hdl> (pharate adult stage) PMID:19484263
- trx (trithorax): trx<Z16> PMID:10224264; trx<E3> PMID:10224264
- vn (vein): vn<ddd-3> PMID:10331974
- w (white): w<a> PMID:2542025; w<GL> PMID:3004962; w<E> PMID:3004962; 2 more
- wg (wingless): wg<l-12> PMID:7671795
- whh (white head): whh<1>

Further genes annotated to more specific terms (2):
Bar, crb

Phenotype: ocellus
A simple visual organ on the top of the adult head (Jean-Guillaume and Kumar, 2022). There are three of these per head, arranged in a triangle with one on the midline and the others slightly posterior and lateral (Jean-Guillaume and Kumar, 2022). They develop from the eye discs (Jean-Guillaume and Kumar, 2022).
Identifier: FBbt:00004505
Parent terms: is a photoreceptor; is a external sensillum; is a adult head sensillum; part of ocellar triangle
Child terms with annotated genes: ocellus lens (4); lateral ocellus (5); medial ocellus (9)
